Disease: infantile-onset myofibrillar myopathy 12 with cardiomyopathy
Species: Xenopus laevis
Database: Alliance of Genome Resources disease annotations
Description: A myofibrillar myopathy that is characterized by tremor or clonus at birth, followed by onset of rapidly progressive generalized muscle weakness and dilated cardiomyopathy and cardiac failure and that has material basis in homozygous or compound heterozygous mutation in the MYL2 gene on chromosome 12q23.
Identifier: DOID:0051044
Synonyms: MFM12; Myofibrillar Myopathy 12
Parent terms: is a autosomal recessive disease; is a myofibrillar myopathy
Evidence codes: IEA electronic annotation

Associated genes (2):
- myl2.L (myosin light chain 2 L homeolog): implicated via orthology, IEA based on MYL2 (Hsa)
- myl2.S (myosin light chain 2 S homeolog): implicated via orthology, IEA based on MYL2 (Hsa)
